Organism: Caenorhabditis elegans
Source: Gene Ontology annotations
Aspect: cellular component
Evidence codes: IBA biological aspect of ancestor; IDA direct assay; IEA electronic annotation

Genes annotated directly (4):
- aps-1 (AP complex subunit sigma): located in, IEA
- fcho-1 (FCH domain only protein 2): is active in, IBA | located in, IEA
- rab-35 (Ras-related protein Rab-35): located in, IEA
- unc-11 (Phosphatidylinositol-binding clathrin assembly protein unc-11): is active in, IBA | located in, IDA PMID:10397769; IEA

Further genes annotated to more specific terms (7):
- apa-2 (AP-2 complex subunit alpha)
- aps-2 (AP complex subunit sigma)
- chc-1 (putative clathrin heavy chain 1)
- clic-1 (Clathrin light chain)
- dpy-23 (AP-2 complex subunit mu)
- unc-17 (Vesicular acetylcholine transporter unc-17)
- unc-41 (Putative stoned B-like protein)

GO term: clathrin-coated pit
A part of the endomembrane system in the form of an invagination of a membrane upon which a clathrin coat forms, and that can be converted by vesicle budding into a clathrin-coated vesicle. Coated pits form on the plasma membrane, where they are involved in receptor-mediated selective transport of many proteins and other macromolecules across the cell membrane, in the trans-Golgi network, and on some endosomes.
Identifier: GO:0005905
Synonyms: coated pit
Parent terms: is a membrane; part of endomembrane system
Child terms with annotated genes: clathrin coat of coated pit (7)
